Gene list: peptidyl-lysine hydroxylation
Species: Homo sapiens
Database: Harmonizome dataset GO Biological Process Annotations 2025
Description: The hydroxylation of peptidyl-lysine to form peptidyl-hydroxylysine. (Gene Ontology, GO_0017185)
Link: http://amigo.geneontology.org/amigo/term/GO:0017185
Set type: biological process
Association: gene-biological process associations from curated gene annotations
Measurement: association by literature curation

Genes (8):
VIPAS39, VPS33B, PLOD2, P3H4, JMJD6, PLOD1, P3H3, PLOD3
